P-type transmembrane transporter activity
Homo sapiens, Gene Ontology annotations

Primary active transporter that auto-phosphorylates (hence P) at a key conserved aspartate residue, generating a conformational change that allows transport of the substrate. Hydrolysis of the phosphorylated Asp residue, catalyzed by the actuator (A) domain, results in another state with occluded substrates. Upon dissociation of Mg2+ and Pi, the enzyme reverts to the initial state, in which the counter-transported substrate is released into the cytosol.

Identifier: GO:0140358
Synonyms: E1-E2 ATPase; P-type ATPase
Parent terms: is a ATPase-coupled transmembrane transporter activity
Child terms with annotated genes: P-type ion transporter activity (24)
Aspect: molecular function
Evidence codes: IDA direct assay; IEA electronic annotation

Genes annotated directly (1):
- ATP13A3 (ATPase 13A3): enables, IDA PMID:33310703; IEA

Genes annotated directly: enables, IEA (4):
- ATP13A1 (ATPase 13A1)
- ATP13A2 (ATPase cation transporting 13A2)
- ATP13A4 (ATPase 13A4)
- ATP13A5 (ATPase 13A5)

Further genes annotated to more specific terms (20):
ATP12A, ATP1A1, ATP1A2, ATP1A3, ATP1A4, ATP1B1, ATP2A1, ATP2A2, ATP2A3, ATP2B1, ATP2B2, ATP2B3, ATP2B4, ATP2C1, ATP2C2, ATP4A, ATP4B, ATP7A, ATP7B, TMEM94
